microRNA set: TRIM33
Species: Homo sapiens
Database: miEAA, NPInter precursor

microRNAs (2):
hsa-mir-320a, hsa-mir-216b
